TNFR2 non-canonical NF-kB pathway
Homo sapiens, miEAA, miRPathDB Reactome mature

microRNAs (6):
hsa-miR-324-5p, hsa-miR-331-3p, hsa-miR-34a-5p, hsa-miR-493-3p, hsa-miR-554, hsa-miR-653-5p
